# PMC4335056-pone.0116726.s005.xlsx-Biol FT NOT QE-GENE Official Symbol NR4A2

Organism: Homo sapiens
Source: Enrichr library Rummagene transcription factors
Set type: gene sets mined from supplementary tables of open-access papers
Resource: https://rummagene.com/

Genes (72):
- ABHD10 (abhydrolase domain containing 10, depalmitoylase)
- ACADM (acyl-CoA dehydrogenase medium chain)
- ACOT9 (acyl-CoA thioesterase 9)
- ALDH1B1 (aldehyde dehydrogenase 1 family member B1)
- ALDH7A1 (aldehyde dehydrogenase 7 family member A1)
- ATP5F1C (ATP synthase F1 subunit gamma)
- BCKDHA (branched chain keto acid dehydrogenase E1 subunit alpha)
- C1QBP (complement C1q binding protein)
- CAPZA2 (capping actin protein of muscle Z-line subunit alpha 2)
- CARS2 (cysteinyl-tRNA synthetase 2, mitochondrial)
- COPA (coat protein complex I subunit alpha)
- COQ8A (coenzyme Q8A)
- DAP3 (death associated protein 3)
- DHX30 (DExH-box helicase 30)
- EIF3C (eukaryotic translation initiation factor 3 subunit C)
- EIF3CL (eukaryotic translation initiation factor 3 subunit C like)
- EIF3L (eukaryotic translation initiation factor 3 subunit L)
- ETFB (electron transfer flavoprotein subunit beta)
- EZR (ezrin)
- FH (fumarate hydratase)
- GART (phosphoribosylglycinamide formyltransferase, phosphoribosylglycinamide synthetase, phosphoribosylaminoimidazole synthetase)
- GRPEL1 (GrpE like 1, mitochondrial)
- HIBCH (3-hydroxyisobutyryl-CoA hydrolase)
- HNRNPM (heterogeneous nuclear ribonucleoprotein M)
- HSP90B1 (heat shock protein 90 beta family member 1)
- HSP90B2P (heat shock protein 90 beta family member 2, pseudogene)
- HSPA4 (heat shock protein family A (Hsp70) member 4)
- IDH2 (isocitrate dehydrogenase (NADP(+)) 2)
- KIF5B (kinesin family member 5B)
- KPNB1 (karyopherin subunit beta 1)
- LAP3 (leucine aminopeptidase 3)
- LDHA (lactate dehydrogenase A)
- MCM7 (minichromosome maintenance complex component 7)
- MMUT (methylmalonyl-CoA mutase)
- MRPL38 (mitochondrial ribosomal protein L38)
- MRPL43 (mitochondrial ribosomal protein L43)
- MRPS2 (mitochondrial ribosomal protein S2)
- MRPS22 (mitochondrial ribosomal protein S22)
- MRPS23 (mitochondrial ribosomal protein S23)
- MRPS25 (mitochondrial ribosomal protein S25)
- MRPS27 (mitochondrial ribosomal protein S27)
- MRPS6 (mitochondrial ribosomal protein S6)
- MTHFD2 (methylenetetrahydrofolate dehydrogenase (NADP+ dependent) 2, methenyltetrahydrofolate cyclohydrolase)
- MYH10 (myosin heavy chain 10)
- MYO5B (myosin VB)
- NDUFS2 (NADH:ubiquinone oxidoreductase core subunit S2)
- NDUFS3 (NADH:ubiquinone oxidoreductase core subunit S3)
- NT5DC2 (5'-nucleotidase domain containing 2)
- OAT (ornithine aminotransferase)
- PCBP2 (poly(rC) binding protein 2)
- PCCA (propionyl-CoA carboxylase subunit alpha)
- PDHB (pyruvate dehydrogenase E1 subunit beta)
- PDK3 (pyruvate dehydrogenase kinase 3)
- PHB2 (prohibitin 2)
- PSMA7 (proteasome 20S subunit alpha 7)
- PTPRF (protein tyrosine phosphatase receptor type F)
- RPL12 (ribosomal protein L12)
- RPL7A (ribosomal protein L7a)
- RPN1 (ribophorin I)
- RPS23 (ribosomal protein S23)
- RPS9 (ribosomal protein S9)
- RUVBL2 (RuvB like AAA ATPase 2)
- SCYL2 (SCY1 like pseudokinase 2)
- SF3B3 (splicing factor 3b subunit 3)
- SOD2 (superoxide dismutase 2)
- SUCLG2 (succinate-CoA ligase GDP-forming subunit beta)
- TLN1 (talin 1)
- TRIM28 (tripartite motif containing 28)
- TRMT10C (tRNA methyltransferase 10C, mitochondrial RNase P subunit)
- WARS1 (tryptophanyl-tRNA synthetase 1)
- XPO1 (exportin 1)
- YWHAE (tyrosine 3-monooxygenase/tryptophan 5-monooxygenase activation protein epsilon)

Study: PMC4335056
